autosomal recessive progressive external ophthalmoplegia with mitochondrial DNA deletions 6
Xenopus laevis, Alliance of Genome Resources disease annotations

A chronic progressive external ophthalmoplegia characterized by ptosis and ophthalmoplegia as well as other clinical manifestations and multiple mtDNA deletions in muscle that has material basis in homozygous mutation in the RRM1 gene on chromosome 11p15.

Identifier: DOID:0070759
Synonyms: PEOB6; RRM1-related disorder
Parent terms: is a Progressive External Ophthalmoplegia with Mitochondrial DNA Deletions, Autosomal Recessive
Evidence codes: IEA electronic annotation

Associated genes (2):
- rrm1.L (ribonucleotide reductase M1 L homeolog): implicated via orthology, IEA based on RRM1 (Hsa)
- rrm1.S (ribonucleotide reductase M1 S homeolog): implicated via orthology, IEA based on RRM1 (Hsa)
